Structure: adult serotonergic T1 neuron
Species: Drosophila melanogaster
Database: Alliance of Genome Resources curated wild-type expression
Description: Adult serotonergic thoracic neuron whose cell body is located in a ventromedial and posterior position in the prothoracic segment.
Identifier: FBbt:00110970
Parent terms: is a adult serotonergic neuron; is a adult VNC neuron; is a serotonergic T1 neuron

Genes expressed here (2):
- ple (pale): (adult stage, in situ reporter) PMID:27936023
- Trhn (Tryptophan hydroxylase neuronal): (adult stage, in situ reporter) PMID:27936023
